Gene set: VZ in posteror frontal cortex (motor cortex)
Species: Homo sapiens
Database: Harmonizome dataset Allen Brain Atlas Prenatal Human Brain Tissue Gene Expression Profiles
Set type: tissue
Association: gene-tissue associations by differential expression of gene across tissues
Measurement: gene expression by microarray

High expression (1407):
TMEM128 MRS2 NPFFR1 ZNF568 H2AB1 NNMT MORC4 BCDIN3D ZNF438 H2AC19 TRIM31 H2AB2 RLN3 CA3 GAS1 STON1-GTF2A1L WNT3A ZSCAN32 UMPS ZNF28 UCP2 LOC440181 GPX3 PM20D1 GRAP
PLEKHA3 ASF1A ISCU MNAT1 ZNF367 RBAK TSPAN31 MGARP TRIM59 TSPO2 ZNF184 ACKR4 TMEM68 ACVR1 WNT16 SF3B5 GLYAT PDE6B STX8 CCDC127 LARP4 OR52B4 NAPEPLD ARL6IP6 HSPA6
NATD1 LIMS1 GPBP1L1 PGGHG STAM2 SNX5 DTWD1 IGF2BP2 CBX2 SLCO6A1 POGLUT2 AQP5 C1orf226 TUBA3E SOX3 TICAM2 SENP8 TIGD6 LOC124685 SLC35B2 PIH1D1 ANGPTL1 PCMTD1 H2BC15 H4C7
METTL18 ADH5 CHCHD2P6 CD46 CIAO2A SMIM20 H2AC7 TTR H2AC6 PSRC1 TMEM216 SARS2 SELENBP1 CAPG CCNE2 MBD2 MTARC1 F2RL3 PRAP1 PABIR3 RFXANK FXYD3 AJUBA SLC25A20 INHBB
FDX1 H1-3 CASP6 ZNF816 PCGF6 H1-2 SEC22B EXOSC3 RMI2 H2AC13 FOXN1 GADD45G HMGN1 JAM3 ATP1A1-AS1 COXFA4L3 EFEMP2 LINC01559 RLIMP3 FBXO32 ALYREF TCAIM MTDH TMEM87B TMEM98
CHCT1 H2AC16 NSUN3 ATP11B H1-4 TOR1AIP1 BTG3 ETNK1 THYN1 LOX PTH2R EEF1DP3 MCM9 GAB1 H3C4 TREH C18orf54 TMEM60 SLC30A1 FAM120C BRIP1 TSC22D2 MIR1915HG TSEN34 GPSM2
BTG1 LRRC57 PPIAL4A IQCF2 CBR4 FEM1B LAMTOR5 UNG TFAP2C IRF2BPL H2AZ2 CWF19L2 GATC TMEM123 DIAPH3 CRB2 BCL10 TIAL1 MPPED2 H1-1 ZNF614 AK2 ADGRG6 SERP1 CUTC
CKS1B ARHGAP12 UQCC3 PPARA GNPDA1 TNFRSF12A PDCD6IP CNTFR NT5C E2F5 EVC2 MTAP CTSO SP8 C3orf38 H2AC20 U2AF1 ALG13 TLK1 FUOM RAN DMRT3 RAB21 RHOBTB3 ZSCAN20
LOC439933 RAB32 PI4K2B MPLKIP FZD8 MPST UBE2NL H2AC21 COA4 SDHD AQP6 ITGB8 LEPROTL1 SPC25 LOC441722 TRMO H2AC17 LRRC42 CINP TMPRSS5 ABT1 RAD1 NEUROD4 TCIM CCDC138
RRP8 NIT1 MAT2B LOC653653 LOC646903 LYSET CT47B1 RIT1 CDON HERC5 CDCA4 ORC6 H3C10 KRT7 CRYAA HACE1 TGM3 MTARC2 CENPL HGF CCN1 METTL27 ATL3 ZNF501 DHFR2
TMEM217 MTERF3 GADD45A CDKN2AIP KLF17 TRIM5 RAD54B FAM111A JMJD6 MOB1A ZIK1 PDGFD INTU PGM2 H1-5 H3C11 ZNF132 PRDM13 DERL1 TRIM28 CKS1BP6 SCT MYL6 CLDN25 ELF1
GPANK1 TMED4 HBP1 ZHX2 LOC727930 ZNF287 GDF6 ZNF317 ABCB11 CDCA7 DHX15 PALLD CD99P1 UNC50 PDLIM2 EMC6 FGFR2 LOC440084 IL11RA NUBP1 DHRS4L1 PDCL3 OR10G4 CDC73 BKGD
TEX30 CNBP MED28 MXD3 RPL39L SLC9A4 AKR7A3 KATNA1 ADAM9 GPD1 SDC2 GMNN CENPC INSYN2B TRMT112P6 H3C7 TRAPPC6A ATP6V0A2 TIMM10B MOXD1 DDX60L SMC4 DNAJC1 FOLR1 HMGN3
MSL2 PIK3R6 ACRBP H2BC21 CXorf38 MAP3K20 SEPHS1P4 TRAPPC2B PPP6R3 ZSCAN10 CENPH TSN DIP2A H3C2 ERLIN1 CNIH4 NSMCE2 SHROOM3 ROM1 RNF135 GATM SALL1 ZNF155 LIPG NDC1
ERI1 CREM C12orf60 RPP14 LOC401777 CDC23 MRPS16 PIN4P1 LINC01560 GTF3C2 ERH SFRP1 CDC25C H4C4 HMGB3P30 H2BC4 DLL1 HMGN2P46 CARD8 CERCAM KCNJ2-AS1 ARIH2OS CDKAL1 ZNF322P1 H3C3
SELPLG RPF1 LRRC1 PIM1 H3Y1 EIF2D ARK2N CRIPT STOX1 MASTL RELL1 MRPL33 MYCBP LIN54 GCA CYBA LRRCC1 H2BC14 SNRPC ATG4C FGFBP3 FAM157A RCN2 SNTA1 CDKN1B
S100PBP RRM1 TIMM8B ZNF511 WEE1 DTX2 IGFLR1 KRCC1 MGC72080 TMED7 RNASE4 PCNA FAS EMG1 KIF7 PPM1D MRPL51 NSMCE4A NFE2L2 CLNS1A RP2 ATP8B2 ELP5 MOB3B KIF20B
RNASEH2B KIF14 AAMDC SOX1 TEAD3 SYT11 MANF S1PR1 CARHSP1 HNRNPCL1 MFAP2 H4C13 NLRC5 TFAMP1 TMPO MCUB TMEM223 VSIG10 BEST3 PRKCQ-AS1 FZD2 VANGL1 LINC00977 TEX101 PRKDC
FANCI INSM1 UFSP2 CETN3 CENPQ STOML2 ZNF320 MAGT1 TGIF1 IGF2BP3 GUCY1B2 ATP9B RAD51AP1 PPP1R35 CHCHD2 LMAN2L FMO2 THBS2 NIPSNAP2 CERS5 FAM182A SNX12 LRIG3 HMGB3P24 PHF5A
ZNF225 CHST10 GALK1 LARP7 SENP2 FUZ CTNND1 ABHD3 COA5 SGCE ALKBH1 ALG14 TMED10 ITGA2 CCDC121 SLC16A12 RLBP1 ABHD15 HDDC3 LSM2 SCAF4 ANG C16orf95 CDCA2 SMARCA5
FAM199X OR1D5 ZNF543 DCPS ZNF805 ZNF792 H2AC15 ZNF763 DTYMK HELLS OSGEP FBXL3 RACGAP1 SEC22A ZNF407-AS1 CRYAB LOC100147773 DUT CENPN HMGB3P1 KRT23 SYAP1 CPT1A ZNF229 IL33
RRM2 LPIN3 UGDH HMGB1P16 LCMT2 SLCO1C1 H4C6 GABPB1 PHYHD1 AEBP2 MRPL17 RARRES2 ZNF839 ANXA2P1 CTPS2 CCNT2 PNRC2 EP400P1 TONSL WARS2 P3H2 XPO1 LOC149351 HSPA13 EZR
ZNF93 CDK6 SGCB RBM7 NUDCD2 NVL HMGN2P15 PRPF38B IFNGR1 KCNK16 NHLRC3 EXOSC8 NOP9 PHB1 OIP5 FBXO5 PIR HES1 C5orf15 ECI1 CTNNAL1 ACADM VRK3 DCAF13 PAWR
DLEU1 SREBF1 H2AC12 CDC45 RBBP8NL PRICKLE3 FLJ37035 CD58 PSMC3 RPS27L TK1 DMXL1 KMT5C SNX8 ZNF7 S100A5 SFXN2 CKLF GZMK TGDS CENPU TSPAN6 ECRG4 C2orf76 MAD2L1
CDC14B COG7 HEATR5A CUL4A TACC3 PEX13 EFNB1 CD72 CKS2 LRR1 XRCC6P5 FGFBP2 BAZ2B AASS PAX6 DERL2 ERCC6L ANXA1 IGSF11 ETAA1 ERBB2 POLI FAM111B LINC00654 INSIG2
CNN3 SCML2 BUB1 ITPRIPL1 MRGBP CENPV HAUS5 HAT1 SMC2 H2BC26 SAP30 AKR7A2 CYREN CSRP1 DAD1 FKBP14 WDR76 FAM117A MCM5 MTBP MAMDC2 RGN H2BC5 HJURP IKBIP
NCK1 CAT NEMP1 SCRN1 OSMR FBXW10 HAUS1 MAPT-AS1 CCR7 GPC4 RTKN2 EEF1AKMT2 TRIM24 H3C8 H2BC8 CCS HMGN2 FCRL3 NEK6 RPP30 PHYKPL RER1 HPS5 NEK7 APOBEC3F
FOXM1 HELT GLI3 PPWD1 PLAG1 C18orf15 CLTRN MRPL11 MYCNOS KBTBD3 SGK3 ITGA6 TMX1 SEPTIN11 RHOA MRPS14 H2BC10 ACSM3 TRMT5 RNF114 TRDMT1 TP53I13 MMRN1 SLC35F5 MICU2
PFN2 NUDT21 ADRB2 RDX COX14 NHSL2 FBXO8 RNF222 NKX6-3 MMS22L CPNE3 ITGB3BP CDKN2C OCSTAMP IFI44 RNF170 ZNF337 DRAM2 ISY1 ALG10 RECQL LOC284837 SRP9 H4C14 SRSF6
KCNJ13 LSM7 KCTD20 RBM47 TMEM39A FABP5P3 TOMM20P4 OR2A12 FRS2 MYBL2 CAB39L PHF10 H4C2 NONO GOLGA7 PTCD3 GPR151 MDK MYBL1 POU3F4 PLAC8 DIS3 H4C5 RBP1 TYMSOS
LOC554174 SNAPIN GNG12 POLD4 NUF2 HNRNPF MTFR2 MAGOH EIF2AK3 ID4 ANAPC11 ZNF257 EEF1D HMGB3P27 LCTL EVA1A LOC388849 RCN1 CDT1 SRSF1 H2AC1 TP53INP1 BMP2K CCDC50 TMEM116
CASP7 ZNF197 MED4 RLN2 LINC00307 HASPIN GINS3 BTN2A3P DCAF17 ADCY7 GINS2 ZDHHC15 SH3TC2 TMEM170A ECI2 CENPK RFC2 PPP1CB LAMA1 NDC80 NBR2 UBE2CP4 PSMB2 RSRP1 BCL7C
CCDC190 TFCP2L1 DOCK8-AS1 BBIP1 TXNDC12 NUP210 H2BC17 NSL1 HSPB1 INO80C MAD2L2 TOMM6 COL11A1 CDC20 PRXL2C MCMBP IFI27L2 ORC2 GPALPP1 TIGD4 BOC KRABD1 PHF19 MSI1 DMRTA2
PBK ECHDC2 POLD1 LGALS9B ADAMTS7P3 RAD23B CASP3 NDUFA7 ARHGEF15 CLECL1 KIF23 WBP4 CDIN1 SYPL1 GDF5 TICRR H2BC3 AMBN ZNF578 BTG2 CDC14A H2AZ1 H2AC8 CTH NPEPL1
DDX60 SNX1 FGF14-AS2 P4HA1 TFE3 ANXA2P3 ZFYVE16 GINS4 SPAG16 SPATA25 RFC4 TYMS DSN1 HINT3 PRELID3B CCDC71L MACROH2A1 STAP1 AURKB PDCL3P4 LOC644422 TCEAL9 CLHC1 TIPIN NOX4
PDPN ZNF83 MCM10 EGLN3 SOX9 ZBED8 H2AC4 CEP83 GYPC NPSR1 KIF18A ADGRF5P2 CTSV CHST14 CLDN19 FOXO4 H2BC9 DOCK8 NEMP2 KCNJ10 H2BC12 ZNF266 NDE1 TMEM218 PLIN5
MRPL19 NUP98 SAMD9 SLC11A1 TFB1M SRSF9 STX10 ASAP3 TIMM21 TRA2B DUSP10 ACAA2 TMEM131 TEX15 ZNF256 SCARNA17 ANKHD1 CES1 EPB41L4A-AS2 MSH6 PKN2 COL27A1 PKMYT1 CELSR1 H3C6
CEP152 SELENOP RAD51C CYBRD1 GABPA LAMP5 NOTCH2 CKAP2L CYB5B CHRAC1 CD48 DHX35 SLC9A3 PARS2 CENPM COMMD10 PLGRKT RFTN2 SLC35D2 SPTLC1 IKZF2 SKA2 TMTC4 PCDHGA5 GPN1
VAMP3 HADHB PRSS35 NKX3-2 MGME1 SERPINB6 PCGF5 TOP2A PRTFDC1 CMC1 DPM1 DEPDC1 PACSIN3 SPHK1 TPM1 ANXA2 YAE1 ADGRV1 CHRDL2 TYSND1 PRKD1 KCTD6 SCYL3 UBE2D3 ATRAID
COA1 MCM2 CREB5 BUD13 CNMD AXL ZNF37A ODR4 CSTB GTPBP6 ACBD7 H4C12 TTC23 AGA IMPA2 PHIP DDIAS OSTCP1 RBM39 CHAF1B RBMXL2 APOM TMF1 NOTCH1 GLT8D2
H4C1 DEFB126 GLIDR SASS6 MED20 NFATC4 PLK4 ASPM TMTC3 ARHGEF5 COQ8B PSMB8 ZNF516 TST E2F1 CYP4F35P TSPAN12 HORMAD2 NAXE TMX3 ARID5A FIRRM MAGOHB H3C1 CDK1
IFT25 SLC22A14 KRT5 SLC40A1 RPA1 NR2E1 SOX2-OT LOC100133315 HNRNPKP3 PRELID3A FGF19 CD44 MELK SKIDA1 ZNF322 ZNF620 MSH2 CAD SGO2 H2AX PCMTD2 ABCD3 NRG1 PLA2G2C NR1H3
THAP5 MYORG LINC01521 NMD3 TMEM47 IVL PRKD3 ZNF624 SERF1B LOC643387 SKA1 SKIC8 PCLAF SH3BP4 TGIF2 PRSS48 DLEU2 LOC148413 HIRIP3 BIRC5 PRG3 PBXIP1 TOB1 SMO HOMER3
CLIC6 CDK2 E2F6 LTBP1 HEG1 DGCR2 QKI BRCA1 RAD51B PAIP2 MCM6 SLC15A4 PHF3 NEDD4L SP1 KIAA1755 RPP25L ZNF80 FMO1 ARL1 CEP55 CHCHD3 CLIC1 CLIC4 SFRP2
IPPK OXER1 OR2A9P NEUROG1 CXCL12 H2BC13 YIF1A PCNX4 IL1RN ZNF217 ZCWPW2 CTSK ADAMTS6 PSMA2 DCT MRPL58 S100A2 CASP1 TRIP6 RFWD3 C19orf48P SLC39A4 SFT2D2 MRPL53 UBE2C
SNRPG L3HYPDH FAIM CDO1 ZNF280A MSANTD4 BOLA2 E2F8 N4BP2L1 CCDC71 NUDT1 GSTA3 DARS1 PPP4R2 CCNA2 TTC32 BRIX1 KRTAP10-11 PTGDR CBX8 ANKRD20A7P ERAP2 TMEM107 ROMO1 C9orf57
JUND RBM12B CLU ZNF20 ZWINT TKTL1 ZNF230 TAS2R60 SAA4 GSTM2P1 CNGB3 ZNF581 BLID DHRS4 TMED5 H3C15 ANXA6 CORO1C ATAD2 COX15 SYF2 SLC25A31 TMEM243 H2BC7 CA2
LIMD1 MND1 PIM3 RAB8B ORC1 PAXIP1 H1-0 SNRNP35 TRERF1 C8orf76 PIK3R4 MTA3 NUDT7 ADGRA3 ZNF559 DHX40 ING3 FRMD7 RPL22L1 HSPA2 NMU SOX21 LEPROT DYNLT2 INSC
ZCCHC9 DENND4C HSPE1P7 AURKA ABTB2 FGGY CPT2 VMA21 LTBP3 FABP5 EGF SNRNP200 UBA2 ZNF808 KIFC1 RBM18 RAD51 LRP4 SHCBP1 LMNB2 DPP9 PCBD2 ARHGEF39 SMIM3 SLC25A35
YAP1 LRATD2 ZNF426 HMGA2 ANXA13 ZBTB20-AS1 AQP1 SEPTIN10 NTPCR KRTAP5-6 POLR1H CXCR4 AKR7L CNOT1 H2BC6 IQGAP1 BAG4 DPY19L4 RPA3 ABCB10 SPEN-AS1 ANAPC10 GNPDA2 FANCD2 TMEM167A
SPICE1 CHST9 STK3 AGGF1 PTTG1 RNFT1 DNAJA3 DLGAP5 CBR3 CKAP2 KRT3 INPPL1 HOPX RNASEH2C ATP6V1G1 EMP3 ACTN1 HIPK3 MSN TROAP SLC25A24 OIT3 ASF1B IMMP1L DNAH11
RCL1 PSEN1 CEP20 USP28 BRD7P3 ZDHHC13 ECT2 OSTC PRIM2 NUP107 OTULIN XPC SIVA1 RRP7BP MED14 ATOSA SF3B1 POLD3 SP110 KRTAP1-4 HLA-DQA1 DHODH MTTP HMG20B ACADS
SAXO6 NGDN GPR183 SNAPC1 CPXM1 AVIL ATPAF2 CLCA1 HMGB2 ACTL6A CCNK FAM221A ARAP3 TTC12 MORC3 LOC389842 DNAAF3 EIF3D RFC5 UBR7 CENPA DAG1 HIBCH SUV39H1 C19orf18
CAPZA3 POPDC1 MYO10 OR10G7 DBF4 CENPW FPR2 RAB3GAP1 TPT1 MYNN FSTL1 GTF2A2 CDC6 PNRC1 NDUFA9 LOXL1 UMAD1 HMGB3P6 DHRSX PKD2 RLN1 SEC11A NFYB PABPN1 MCM4
CDH23 PIGF FES POLA2 LOC400099 H4C9 LINC02913 SLAIN1 TPM4 MOCOS BBS2 LYPD2 WRN CDCA8 GLA XRCC2 DLX6 GMPS SCHIP1 BCCIP C14orf119 SIN3A MITD1 RBMXL3 HAUS7
KIF4A CENPF CCDC59 ATF7 OSGEPL1 MEGF10 CHEK1 HDAC1 ZNF688 TMBIM1 CISD2 CEBPG HLA-F NUAK2 HAUS4 HINT2 SPART FMR1 NUDT12 FOLR3 LTA4H CDCA3 H4C11 KIF11 GMCL2
RNF213 KRTAP25-1 CASQ1 VCAM1 CFAP300 JAM2 BCL2L14

Low expression (217):
MTUS2, CABIN1, SHANK3, FAABTP, ECPAS, FAM156A, PDE4A, CCDC85A, MATK, XPNPEP1, RYR2, GABBR2, AMD1, STK32C, ARHGDIG, LOC644189, NALF1, ABITRAM, CCN3, SNHG14, SYT3, CDS1, PLEKHM3, OPCML, DSCAM,
ABLIM1, ICA1L, NAV2, TNNT1, CIDECP1, ST6GAL2, DDX51, SHISAL1, STRADB, EHBP1L1, KSR2, HOOK1, NCDN, CIDEC, FUCA1, KRT8, TUB, EEF1A2, SPTBN4, SHANK2, EFNB3, NPM2, MTMR2, WNT10B, CAMK2B,
HCG18, CEP170B, FXYD7, DGKD, TMEM185A, FCHSD2, RIT2, ICA1, NME2P1, MAP3K9, PABPC1, C2CD4C, RFPL3, GPATCH4, F12, ADORA1, SPTBN1, PDGFRA, SPIRE2, BRINP3, DPP6, HPCAL4, ARFGEF3, ENTREP2, SULT4A1,
SPINT2, SLC23A2, EPB41L1, RTN4RL1, AQP11, SLC9B2, LETR1, ASB6, ERCC4, SLC22A4, NAPG, DRC11, TBC1D24, UNC13A, SMAP1, BORCS6, NEURL1, GORASP1, ATP9A, CASK, MYBBP1A, JCAD, TMEM266, KIAA0513, HECTD1,
USB1, DGKZ, GPHN, NME2, LINC01140, KRT18P65, RNF220, FBXL2, ASIC4, PCDH10, GOLGA1, CHRNE, TMPPE, GUCY1A1, SCN2A, ERC1, CXADRP3, NELL2, NFE2L3, ANK3, R3HDM2, COX18, CERT1, ZNF503, CSDE1,
PPP1R3E, CFAP68, CLIP1, ARPC5L, RAB11FIP4, SLC38A1, NAA35, TM9SF2, RUNDC3B, CDC42BPA, MMD, MATN1, NEFL, SSC4D, RSPO2, UROS, ANKRD34A, PPFIA4, ZC3H12B, CDH18, ADCY1, ENDOD1, SLC8A1, ZBTB8B, CALN1,
JAKMIP1, PAK6, MAST3, ABHD14A, ATG16L2, LMLN, MNT, GDPD5, EPN2, CSPG4, SLC25A12, SCN2B, RIMBP3, LOC100287869, NOMO1, FRRS1L, ITPK1, RAB24, CGREF1, PITPNM2, SUSD6, PNPLA3, STRBP, NPIPB5, JAKMIP3,
NPIPB8, MPP1, CHRM3, CD83, MAPK8IP2, USP35, ZDHHC11, DLG2, B4GALT5, CKMT1B, RAB15, ZNF672, DCAF4, ADH1C, RTL6, NT5DC3, SLC1A6, SNHG20, NCOA7, ATP6V0A1, C12orf76, ACKR1, IDS, ZNRF1, PALM2AKAP2,
PDZD4, SV2B, AHRR, SHISA9, SYT12, YWHAB, UQCRHL, ATMIN, LRRC24, KRT18, NGEF, LINC01128, EFNA3, FAAH, ARF3, NSF, SLC41A2
